gene expression
Canis lupus familiaris, Gene Ontology annotations

The process in which a gene's sequence is converted into a mature gene product (protein or RNA). This includes the production of an RNA transcript and its processing, as well as translation and maturation for protein-coding genes.

Identifier: GO:0010467
Parent terms: is a macromolecule biosynthetic process
Child terms with annotated genes: RNA-templated transcription (3); cytokine production (11); production of molecular mediator of immune response (24); DNA-templated transcription (511); RNA processing (905); mRNA export from nucleus (55); protein maturation (456); mitochondrial gene expression (95); protein biosynthetic process (594)
Aspect: biological process
Further genes annotated only to more specific terms: 2422
Evidence codes: IEA electronic annotation

Genes annotated directly: involved in, IEA (65):
ABCC6, AP3B1, ATF2, BMP4, CELF3, CERS2, CHRD, CTNNBL1, DALRD3, DDIT3, DDX17, DIS3L, DLX3, ECE1, EDN1, EDNRA, EDNRB, EXOSC3, EXOSC4, EXOSC6, FBN1, FOXP2, GATA3, GATA6, GLI2,
GRHL3, GTF2B, HDAC3, IKBKE, IWS1, JUNB, LPAR3, MAFB, MYD88, NFIB, NFKBIZ, NOG, NOTCH1, NOX4, NPC1, PLEC, POLR1B, PRDM1, PRICKLE1, PSAP, PTGDS, PVALB, RARS2, RASAL2, RBM14,
REN, RHBDF2, SHANK3, SLC1A1, SLC3A1, SOX4, STAT6, TAF10, TBR1, TFAP2B, TRAF3IP2, TSSK1, VPS54, WNK4, WNT3A
